# AT5G63280

Organism: Arabidopsis thaliana
Source: AGRIS AtRegNet

Confirmed direct targets, PMID 25533953 (1):
- PHB (Homeobox-leucine zipper family protein / lipid-binding START domain-containing protein)
